deubiquitinase activity
Arabidopsis thaliana, Gene Ontology annotations

An isopeptidase activity that cleaves ubiquitin from a target protein to which it is conjugated.

Identifier: GO:0101005
Synonyms: ubiquitinyl hydrolase activity
Parent terms: is a ubiquitin-like protein peptidase activity
Child terms with annotated genes: cysteine-type deubiquitinase activity (68); K63-linked deubiquitinase activity (4); metal-dependent deubiquitinase activity (9); histone deubiquitinase activity (8); K48-linked deubiquitinase activity (4)
Aspect: molecular function
Evidence codes: IBA biological aspect of ancestor

Genes annotated directly: enables, IBA (9):
AMSH2, AMSH3, AT4G25680, AMSH1, AT1G80690, AT5G47310, AT4G17486, AT4G25660, AT2G25190

Further genes annotated to more specific terms (79):
- UBP20 (ubiquitin-specific protease 20)
- AT3G47890 (Ubiquitin carboxyl-terminal hydrolase-related protein)
- AT5G04250 (Cysteine proteinases superfamily protein)
- CSN5A (COP9 signalosome 5A)
- UBP23 (ubiquitin-specific protease 23)
- AT5G61940 (Ubiquitin carboxyl-terminal hydrolase-related protein)
- UBC2 (ubiquiting-conjugating enzyme 2)
- UBP26 (ubiquitin-specific protease 26)
- AT1G65110 (Ubiquitin carboxyl-terminal hydrolase-related protein)
- AT3G47910 (Ubiquitin carboxyl-terminal hydrolase-related protein)
- UBP14 (ubiquitin-specific protease 14)
- AT2G27650 (Ubiquitin carboxyl-terminal hydrolase-related protein)
- UBP6 (ubiquitin-specific protease 6)
- UBP21 (ubiquitin-specific protease 21)
- AT5G23540 (Mov34/MPN/PAD-1 family protein)
- BRCC36B (Mov34/MPN/PAD-1 family protein)
- UBP5 (ubiquitin-specific protease 5)
- AT3G27100 (transcription/mRNA export factor)
- UBP3 (ubiquitin-specific protease 3)
- AT3G02070 (Cysteine proteinases superfamily protein)
- UBC1 (ubiquitin carrier protein 1)
- AT4G22285 (Ubiquitin C-terminal hydrolases superfamily protein)
- AT4G22960 (FAM63A-like protein (DUF544))
- UBP12 (ubiquitin-specific protease 12)
- UBP16 (ubiquitin-specific protease 16)
- EIF2 (eukaryotic translation initiation factor 2)
- UBP1 (ubiquitin-specific protease 1)
- JOSL (JOSEPHIN-like protein)
- UBP18 (ubiquitin-specific protease 18)
- HUB1 (histone mono-ubiquitination 1)
- AT1G50670 (OTU-like cysteine protease family protein)
- AT1G52450 (Ubiquitin carboxyl-terminal hydrolase-related protein)
- AT3G54130 (Josephin family protein)
- CSN5B (COP9-signalosome 5B)
- AT3G57810 (Cysteine proteinases superfamily protein)
- UBP8 (ubiquitin-specific protease 8)
- AT5G03330 (Cysteine proteinases superfamily protein)
- AT3G22260 (Cysteine proteinases superfamily protein)
- AT4G22350 (Ubiquitin C-terminal hydrolases superfamily protein)
- UBP24 (ubiquitin-specific protease 24)
- AT5G61950 (Ubiquitin carboxyl-terminal hydrolase-related protein)
- AT2G39320 (Cysteine proteinases superfamily protein)
- AT1G43690 (ubiquitin interaction motif-containing protein)
- UCH3 (ubiquitin C-terminal hydrolase 3)
- UBP7 (ubiquitin carboxyl-terminal hydrolase)
- UBP2 (ubiquitin-specific protease 2)
- OTLD1 (OTU-like cysteine protease family protein)
- AT1G65170 (Ubiquitin carboxyl-terminal hydrolase family protein)
- AT4G11860 (FAM63A-like protein (DUF544))
- UBP9 (ubiquitin-specific protease 9)
- HUB2 (histone mono-ubiquitination 2)
- AT2G27630 (Ubiquitin carboxyl-terminal hydrolase-related protein)
- UBP27 (ubiquitin-specific protease 27)
- AT1G65120 (Ubiquitin carboxyl-terminal hydrolase-related protein)
- UBP15 (ubiquitin-specific protease 15)
- AT1G65140 (Ubiquitin carboxyl-terminal hydrolase family protein)
- UBP13 (ubiquitin-specific protease 13)
- AT1G52430 (Ubiquitin carboxyl-terminal hydrolase-related protein)
- AT1G65130 (Ubiquitin carboxyl-terminal hydrolase-related protein)
- AT5G67170 (SEC-C motif-containing protein / OTU-like cysteine protease family protein)
- AT5G58575 (SAGA-associated factor-like protein)
- UBP11 (ubiquitin-specific protease 11)
- BRCC36A (Mov34/MPN/PAD-1 family protein)
- AT4G22410 (U4/U6.U5 tri-snRNP-associated-like protein)
- AT3G62940 (Cysteine proteinases superfamily protein)
- UBP25 (ubiquitin-specific protease 25)
- AT2G38025 (Cysteine proteinases superfamily protein)
- UBP19 (ubiquitin-specific protease 19)
- AT1G28120 (ubiquitin thioesterase otubain-like protein)
- AT1G65200 (Ubiquitin carboxyl-terminal hydrolase-related protein)
- UBP4 (ubiquitin-specific protease 4)
- UBP22 (ubiquitin-specific protease 22)
- AT1G65165 (inactive ubiquitin carboxyl-terminal hydrolase-like protein)
- AT5G51530 (Ubiquitin carboxyl-terminal hydrolase-related protein)
- TIF3H1 (translation initiation factor 3 subunit H1)
- UCH1 (Peptidase C12, ubiquitin carboxyl-terminal hydrolase 1)
- UBP17 (ubiquitin-specific protease 17)
- UBP10 (ubiquitin-specific protease 10)
- UCH2 (Peptidase C12, ubiquitin carboxyl-terminal hydrolase 1)
